Organism: Caenorhabditis elegans
Source: Alliance of Genome Resources curated wild-type expression

Genes expressed here (1):
- lin-29 (C2H2-type domain-containing protein;Zinc finger transcription factor lin-29): (Nematoda Life Stage, immunohistochemistry) PMID:9986728

Structure: B.alapap
post-embryonic cell of pedigree B.alapap
Identifier: WBbt:0007051
Parent terms: is a post-embryonic cell
